GO term: extracellular matrix binding
Species: Rattus norvegicus
Database: Gene Ontology annotations
Description: Binding to a component of the extracellular matrix.
Identifier: GO:0050840
Synonyms: extracellular matrix constituent binding
Parent terms: is a binding
Child terms with annotated genes: laminin binding (32); bone sialoprotein binding (1); microfibril binding (8); collagen fibril binding (3)
Aspect: molecular function
Evidence codes: IBA biological aspect of ancestor; IEA electronic annotation; ISO sequence orthology; ISS sequence or structural similarity; TAS traceable author statement

Genes annotated directly (6):
- Cd248 (CD248 molecule): enables, IBA; IEA; ISO
- Dmp1 (dentin matrix acidic phosphoprotein 1): enables, IBA; ISO
- Sdc1 (syndecan 1): enables, TAS PMID:12135485
- Clec14a (C-type lectin domain containing 14A): enables, IBA
- Smoc2 (SPARC related modular calcium binding 2): enables, IBA
- Adgrg1 (adhesion G protein-coupled receptor G1): enables, ISS; ISO

Genes annotated directly: enables, IEA; ISO (12):
- Adamts15 (ADAM metallopeptidase with thrombospondin type 1 motif, 15)
- Adamts5 (ADAM metallopeptidase with thrombospondin type 1 motif, 5)
- Bgn (biglycan)
- Itga2b (integrin subunit alpha 2b)
- Itgav (integrin subunit alpha V)
- Itgb3 (integrin subunit beta 3)
- Olfml2a (olfactomedin-like 2A)
- Olfml2b (olfactomedin-like 2B)
- Smoc1 (SPARC related modular calcium binding 1)
- Ssc5d (scavenger receptor cysteine rich family member with 5 domains)
- Tgfbi (transforming growth factor, beta induced)
- Thbs1 (thrombospondin 1)

Genes annotated directly: enables, ISO (12):
Ccn1, Dcn, Eln, Fbln2, Nid1, Sparc, Spock2, Spp1, Thsd1, Vegfa, Vtn, Zan

Further genes annotated to more specific terms (41):
Ache, Anxa2, Grm1, Adamtsl2, Slit2, Adamtsl5, Fkrp, Pxdn, Plekha2, Ltbp2, Chadl, Adam9, Itgb1, Ttc27, Shh, Itga6, Nucleolin, Polr2a, Ambp, Tinagl1, Ltbp1, Vwa1, Dag1, B4galt1, Rpsa,
Gpc1, Lypd3, Lrrc15, Itga7, Mfap5, Itga9, Lgals1, C20h6orf15, Itga3, Itga2, Adgrg6, Tnxb, Lgals3, Bcam, Thbs4, Ctss
